rRNA methyltransferase activity
Homo sapiens, Gene Ontology annotations

Catalysis of the transfer of a methyl group from S-adenosyl-L-methionine to a nucleoside residue in an rRNA molecule. The methyl group can be transfered to the nucleobase or to the ribose group of the nucleoside.

Identifier: GO:0008649
Parent terms: is a RNA methyltransferase activity; is a S-adenosylmethionine-dependent methyltransferase activity; is a catalytic activity, acting on a rRNA
Child terms with annotated genes: rRNA (adenine) methyltransferase activity (8); rRNA (cytosine) methyltransferase activity (7); rRNA (guanine) methyltransferase activity (4); rRNA (uridine) methyltransferase activity (5); rRNA (pseudouridine) methyltransferase activity (1)
Aspect: molecular function
Evidence codes: IBA biological aspect of ancestor; IDA direct assay; IEA electronic annotation; NAS non-traceable author statement

Genes annotated directly (4):
- NSUN4 (NOP2/Sun RNA methyltransferase 4): enables, IDA PMID:23022348
- FBLL1 (fibrillarin like rRNA 2'-O-methyltransferase 1): enables, IBA
- FBL (fibrillarin rRNA 2'-O-methyltransferase): enables, IBA
- FTSJ3 (FtsJ RNA 2'-O-methyltransferase 3): enables, IEA

Complexes and other annotated entities (1):
- Box C/D snoRNA-guided RNP methyltransferase complex, FBL variant: enables, NAS PMID:39570315

Further genes annotated to more specific terms (22):
- NSUN5 (NOP2/Sun RNA methyltransferase 5)
- METTL15P1 (methyltransferase like 15 pseudogene 1)
- METTL5 (methyltransferase 5, N6-adenosine)
- NSUN6 (NOP2/Sun RNA methyltransferase 6)
- TRMT2B (tRNA methyltransferase 2B)
- MRM1 (mitochondrial rRNA methyltransferase 1)
- DIMT1 (DIM1 rRNA methyltransferase and ribosome maturation factor)
- SPOUT1 (SPOUT domain containing methyltransferase 1)
- EMG1 (EMG1 N1-specific pseudouridine methyltransferase)
- MRM3 (mitochondrial rRNA methyltransferase 3)
- TFB2M (transcription factor B2, mitochondrial)
- FDXACB1 (ferredoxin-fold anticodon binding domain containing 1)
- METTL25B (methyltransferase like 25B)
- RRP8 (ribosomal RNA processing 8)
- NOP2 (NOP2 nucleolar protein)
- TFB1M (transcription factor B1, mitochondrial)
- MRM2 (mitochondrial rRNA methyltransferase 2)
- METTL15 (methyltransferase 15, mitochondrial 12S rRNA N4-cytidine)
- TRMT61B (tRNA methyltransferase 61B)
- BUD23 (BUD23 rRNA methyltransferase and ribosome maturation factor)
- NSUN2 (NOP2/Sun RNA methyltransferase 2)
- ZCCHC4 (zinc finger CCHC-type containing 4)
